# hsa-miR-320b

Organism: Homo sapiens
Source: Harmonizome dataset MiRTarBase microRNA Targets
Set type: microRNA
Association: target gene-microRNA associations from low-throughput or high-throughput microRNA targeting studies
Measurement: association by data aggregation

Genes (68):
ZNF600, GLUL, CCT3, ELOA, TXLNA, MKLN1, ARF1, XPR1, HOXC11, SH3GL1, CLDN12, MT-ND2, UBA52, SLC23A2, LY6G5B, PHF12, RTKN, TANGO6, SATB2, TUBB, GOLPH3, MT-ND1, DNASE2, TRPC4AP, EHMT2,
PLOD3, SRP68, DHX34, RNF103, KMT2A, VCL, N4BP1, CMAS, DCLRE1B, TIMELESS, H3C15, PURB, ATN1, HNRNPUL1, TMEM256, EPB41, G3BP1, UQCRC1, RITA1, PPIA, GNAS, ACLY, ATF7IP, PDCD11, RBM5,
ATP5F1B, ZNF507, MAP7D1, TPI1, BCL9L, FAM234A, MYC, CHCHD2, COX6B1, EPM2AIP1, VOPP1, ERC1, PTP4A2, ZNF581, ITM2B, MAPK3, MLX, H2BC11

Link: http://mirtarbase.mbc.nctu.edu.tw/php/detail.php?mirtid=MIRT036179
